Factor: TfIIB (Transcription factor IIB)
Species: Drosophila melanogaster
Database: ChIP-Atlas target genes
Method: ChIP-seq peaks within 1 kb of the transcription start site, averaged over public experiments; at most 1,000 genes are listed

Genes ranked by mean peak score (1000):
ORY, Shmt, CG3726, CG6006, neur, pnt, rho, a, ro, T48, Hsp83, CG14965, kek4, Pka-R2, CG12128, sgll, CG2993, Mkp3, RpL30, glec, Ubi-p63E, CG6785, CG6770, RpL22, cib,
CG3609, CG15390, Pgant5, CG5828, Eip78C, Tsp42Ee, Tsp42Ed, CG12863, wake, Trx2, Bcat, mfas, CAP, Myc, RpL41, NaCP60E, Wdr62, ftz-f1, unc-5, corn, CG8620, Pect, CG16972, SMC1, Hsp68,
N, CG9171, CG1532, Egfr, CG30289, Chd64, Usp47, DnaJ-1, CG3638, Tpst, CG6330, CG46311, alphaTub84B, Tailor, bmm, Tdrd3, Svil, CG3036, pyx, CG33229, Sulf1, ec, rdx, RpL3, CG6693,
px, CG43711, Hsp70Bb, RpS12, Adk2, CG6966, Pisd, Atg6, scyl, inc, aqz, Sxl, Pdcd4, Fmr1, chb, AsnS, betaTub56D, CG7744, lobo, Exn, RpL23, CG13531, stx, ras, Sc2,
Hr3, CG46321, Tlk, Rala, Abd-B, Mpcp2, CG43246, CG15098, CG15083, Hsp70Ab, Hsp70Aa, mRpL13, CG10602, RpS9, CG33703, RpS11, RpL7, Ripalpha, Df31, Hsp70Ba, Pino, Galphai, tefu, pigs, Hsc70-4,
TER94, Socs36E, CG17681, RpL24, CG16957, sta, cnc, Lac, Hsp70Bc, CG13970, Ubi-p5E, bys, RpS6, for, RpS20, CG17271, plu, RpS18, PCNA, CG8908, CG6154, Ald1, RpL18, Neos, cpo,
nxf4, Gadd45, Nplp2, mab-21, CG4496, RabGGTa, Oatp74D, CG6333, Unc-115a, GstS1, simj, E(spl)mbeta-HLH, lace, shot, sdk, RpS26, CG14207, Abl, RpS27A, Ip259, RpS16, CG4294, Fas3, Kr-h1, GstD1,
MCU, Hsp26, Meltrin, CG31674, sea, fabp, stg, mts, Rack1, CG42788, Ziz, Obp28a, ct, Syn1, CG7370, RpL37-1, RpL37A, CG45544, PAN3, CG32486, bab2, Vha55, Snx3, eEF1alpha1, ERp60, CG13912,
out, Dgk, nemy, sni, Trxr1, Lk6, RpL15, Act5C, dmGlut, RpL23A, Pde11, jim, spirit, CG12065, Dlg5, CG4970, Thor, Paip2, Spec2, RpL13A, Dph4, sky, RpL36, Mybbp1A, RpL14,
Nelf-E, Sap-r, Sar1, CG15482, Cam, CG11362, PGRP-LB, mor, Hel89B, Pcl, Hsf, FASN1, AcCoAS, CG7720, CG14762, Sirup, CG7227, Rpn13, CtsL1, NFAT, eEF2, smash, RpL27A, Pepck1, CG45087,
RpL34b, CG8132, mam, RpS4, CG31183, RpL6, emc, CG12986, Eglp4, Hsp70Bbb, Syn2, CG31909, Plp, RpL11, RpS15, CG4927, CG6959, CG33465, bol, CG44325, CG31729, Pits, CG32301, CG13868, RpL4,
BCAS2, mtd, RpL36A, Megf8, zld, RpS29, Ndf, CG6073, Atpalpha, CG34033, CG1648, Sf3b3, CG42553, CG8306, mtSSB, Hsc70-3, Arc1, EDTP, RpS10b, chn, Cipc, RpL31, CG12929, CG31279, CG31637,
Pgk, Bacc, Oda, CCT5, Gip, cbt, ImpL2, CG46460, raw, galectin, RpS7, Anp, RpLP2, CG15365, CG2924, RhoGAP18B, Eip75B, peb, nrv2, spg, Gp150, Apc, CG5674, CG4293, Appl,
Rubicon, prage, Adar, AdamTS-B, CG13893, Vha16-1, CG3009, Rab40, CG42258, l(1)G0320, RpS28b, p23, sbm, CG34130, Atox1, Nacalpha, Fkbp59, CG13896, mRpS21, Droj2, CG10348, Pomp, CG34136, fru, UQCR-Q,
CG10527, brk, CG43844, Hex-A, CG12054, ATPsynC, CG13334, Octbeta2R, InR, RpL10, CG34345, Vha68-2, CG2865, PhKgamma, kay, Lsd-2, Gclm, CG17625, RpL5, RpL32, CG7943, CG17490, Unc-76, CG16903, Reck,
Pdi, Bka, Idh, bun, sp3, ppk8, GstT4, CG17746, not, bora, Cbl, dco, Ste12DOR, RpS10a, CG11815, acs, bark, CG14186, CG42662, CG9399, pico, Esyt2, Cftr, RpS19a, Rok,
Sam-S, Baldspot, CG8927, RpL17, Hr38, CG42354, RpS3, Oat, Nup205, Drat, puc, sug, Oatp30B, CG32647, RpL27, pdgy, Gclc, CG1575, RpS5a, Chchd2, Xrp1, Pdp1, pdm3, RpS8, CG15514,
Sgf29, RpL29, CG14795, Hsp22, CG4456, Eh, RpLP1, CG13690, GstE3, CG12617, Snp, CG13501, msn, RpL8, CG31689, Vsx1, Dpit47, Adf1, ASPP, pkaap, mtgo, crp, RpS15Aa, CG15747, pan,
Asator, sesB, htk, Gdh, ast, S, Lnk, Sfp26Ad, Gpdh1, RpS17, MTF-1, DIP-iota, Prosap, fz2, RpL19, CG3776, bcd, CG7272, CG13055, His2B:CG33868, nuf, CG1607, RpS30, CG14671, CG12746,
gpp, Dmtn, CG11811, Pvr, DIP-alpha, sgl, Ptpmeg2, cno, alt, CG7655, smg, CG5087, Fim, Ugt316A1, Sfxn2, Vsx2, Fuca, CG11714, CG2765, THADA, Hers, CG9743, CheB93b, Inos, Cyt-c-p,
Cndp2, Or71a, NAT1, Mfe2, GlcAT-P, CG4629, Spn28Db, Pez, Cpr, Psc, BTBD9, Atg8a, apt, Fib, CG3085, RpL35A, POLDIP2, CG42240, Akr1B, bic, His3:CG33866, His3:CG33863, His3:CG33860, His3:CG33857, His3:CG33854,
His3:CG33851, His3:CG33848, His3:CG33845, His3:CG33842, His3:CG33839, His3:CG33836, His3:CG33833, His3:CG33815, His3:CG33812, His3:CG33809, His3:CG33806, His3:CG33803, His3:CG31613, CG17574, p, CG8036, sn, ome, Tet, Tis11, skd, Rgk1, Pdss2, RpL18A, MESR4,
CG42680, CG6465, Tim17b1, verm, Irk1, jagn, rdgBbeta, dx, RpL7A, Men-b, CG6051, dachs, CheA29a, CG32195, Prx2, ssp3, RpS3A, Mbs, Diap1, RpS2, CG8026, CG45085, RpLP0, His4:CG33909, His4:CG33905,
His4:CG33903, His4:CG33901, His4:CG33889, His4:CG33887, His4:CG33885, His4:CG33883, His4:CG31611, CG7130, His3:CG33830, His3:CG33827, His3:CG33824, His3:CG33821, His3:CG33818, vas, solo, TfIIS, CG30195, CG2852, CG4297, Fntb, RpL38, DPCoAC, CG5180, nej, RpL13,
Dref, CG34117, LTV1, eIF1, RpL28, CG9902, CG9030, CG10600, csw, CG14275, CG13306, Gbs-70E, Rab26, Pc, sgg, ttk, CG10177, CG13631, His2B:CG33904, His2B:CG33898, His2B:CG33896, His2B:CG33894, His2B:CG33892, His2B:CG33890, Fas1,
Ccdc114, trx, RpL9, Nup154, Mmp1, CG43693, eIF4G2, CG33111, yrt, Vps33B, Fur1, edl, cic, corto, MtnA, CG8500, Tctp, SdhC, ush, Klp98A, CG8468, RpS27, Nup37, CG34417, AOX1,
CG9281, CG15601, whd, CG9673, CG4653, Sirt1, DnaJ-H, CG8861, CG32196, Npc2b, Hsp27, Boot, chrb, RpS25, CG4820, Dyb, DUBAI, mld, Hacd2, MFS14, RpS28a, Mgat2, Axn, Actn3, Gnf1,
Gdap2, CG34054, nmo, Pop4, CG10232, CG10357, Sin3A, RpL26, CG3902, CG10383, CG10338, Amph, tau, CG43736, CG14434, Ufd1, NaPi-III, Gale, Cad87A, CG31211, Reg-5, alph, CG31041, Ip6k, tun,
RpS23, crb, CG5715, wgn, par-1, noc, CG34250, CG10011, SKIP, CG11788, CG10444, Mical, CG3909, CG11050, tou, Rsbp15, Hsp67Bc, CG4860, lbk, CG10731, CG42747, fok, TwdlN, CG4733, CG7509,
fray, CG7694, CG34253, CG9988, Mrp5, DJ-1alpha, ctp, Hr39, CG31626, CG4390, CG11608, aux, nop5, toc, CG8249, Reg-2, Cph, mfr, Tsp66E, fs(1)N, DAAM, His2B:CG33910, His2B:CG33908, His2B:CG33906, His2B:CG33902,
His2B:CG33900, His2B:CG33888, His2B:CG33886, His2B:CG33884, His2B:CG33880, His2B:CG33878, His2B:CG33870, Snap29, CG5554, slif, gudu, CG5149, lectin-22C, Su(dx), Tpi, RhoGAP71E, CG7656, trn, Cortactin, AnxB9, scrib, plum, aop, CG1927, CG13784,
Sesn, CG46429, CG33647, Fas2, RpL21, Men, caly, Drep1, Lipt1, CG44242, CG42837, CG10621, CG46306, CG13004, CG10953, cindr, Gyg, CG44245, CAH2, snRNP-U1-70K, CG11030, sli, Top2, CG10026, slf,
Nhe3, Fkbp14, pAbp, Prx6c, mfrn, SCaMC, Gp93, hang, AnxB11, scramb1, Pgant1, Pep, CG42353, Cdc14, LanB1, Snoo, RpS21, CG3104, CG2991, spin, CG31798, CG17544, Np, CG42340, CG3918,
sty, Hml, VhaAC45, Gnptab, sktl, HnRNP-K, PolI, CG2065, Tdg, Sec61alpha, Pur-alpha, Ogdh, Daxx, RpL39, Rap2l, Eip74EF, CG2059, CG1677, mtTFB1, Dyrk2, Ccdc56, CG11658, VhaPPA1-1, Mrp4, Swip-1,
EMC5, cwo, CG12075, CG13917, Ant2, CG10433, Hr4, Vha13, Tsp96F, SppL, Nup58, nolo, l(2)k10201, Non1, Acsl, orb, Cdc16, PRAS40, mod(mdg4), hui, pyd, kdn, Tep2, KrT95D, CG16820,
t, mdy, RpS13, CSN8, CG6908, CD98hc, His2A:CG33865, His2A:CG33862, His2A:CG33850, His2A:CG33847, His2A:CG33844, His2A:CG33841, His2A:CG33838, His2A:CG33835, His2A:CG33832, Adhr, Adh, Plod, Act42A, CG46385, RpS24, hry, CG7692, CG3548, ATPsynF,
CG13689, CycG, nord, Sfxn1-3, CG18135, CG31928, CG15784, CG14441, CG14440, Sobp, modSP, fal, TAF1B, Invadolysin, atos, snRNP-U1-C, gukh, CG16756, raskol, MESR3, elm, MED27, Cyfip, Fkbp39, shep,
mew, CG15742, Frl, CG13484, CG11700, klar, ClC-c, CG5235, CG13430, BORCS7, shn, CAHbeta, Orp8, kuz, B4, trol, bves, Stt3A, Gfat1, Gs1, mIF2, CG8173, Alas, His3.3B, Taf1,
Nrg, CG6621, Glyp, brat, CG18528, Fatp3, Lasp, Dab, CG43954, Vti1b, Vha100-2, RpL10Ab, CG5946, CG11597, shg, cpa, su(r), mub, Rm62, P5cr-2, CG5823, bel, arr, LamC, imd,
Dp1, Ctns, drn, drongo, Pp1-Y1, His2A:CG33808, CG3626, Karybeta3, tna, vari, CG9328, mbc, Nup98-96, Echs1, HisRS, CG6470, Bx, Rtnl1, CG2082, CG13315, nod, Tmem18, SNF4Agamma, CG1354
